Transcription factor: ZNF613 (zinc finger protein 613)
Species: Homo sapiens
Database: ChEA3 tissue library, retina
Content: genes co-expressed with the factor in samples of this tissue

Co-expressed genes (300):
ZNF28, ZNF155, ZNF549, EIF4ENIF1, ZNF701, ZNF614, ZNF234, ZNF70, C22orf39, ZNF766, TFIP11, ZSCAN5A, DNAL1, ZNF793, ZNF585B, ZNF419, FAR2P1, DZANK1, ANKRD13C-DT, ZNF773, VCF2, CCDC144NL, ZSWIM7, FBXL20, LCA5L,
PHF8, ZNF226, ZNF383, ZNF840P, ZNF333, ZNF548, ZNF347, ZNF813, ZNF426, ZNF571, ZNF826P, ZNF225, ZNF264, ZNF674, ZNF585A, ZNF649, GOSR1, CATSPERG, ZNF630, ZNF493, AMN1, CATSPER2, ZNF814, ZNF44, FTO,
KIR3DL2, ZNF343, ZNF480, RP11-216M21.9, RAET1M, CDKL5, MTCO1P46, C13orf42, LRRC57, CALB1, UFD1, POTEB, MUC12, XPNPEP3, CCDC32, ABHD12B, RP11-193H5.8, ZNF527, AQP7, SCGB3A2, MTND5P18, ADGRG4, HYPK, ZNF529, HHLA2,
MTND4LP30, SLC12A1, C12orf76, MTND5P6, RP11-1217F2.17, SLC25A53, ALG13, LILRA1, FBXL2, RP11-566K19.12, ZNF675, ZNF429, CCL3L3, RPL23AP82, MTND6P19, VPS53, ADGRE2, HHLA1, LILRB3, MTATP6P2, ZNF8, TPM3P9, FUT3, LRRK1, OR9G9,
DNAAF4, LIMS3, PRSS3P3, ATXN3, PNLIPRP1, PIGP, RP11-104H15.12, MTND5P1, OPHN1, TMC1, ENTPD5, CFAP92, PAAF1, MUC3A, CLEC4M, PDP2, ZNF542P, TRIM53AP, GOLGA6L6, ZNF382, GABRP, LY9, OR7A17, ZSCAN30, ZNF546,
TRIM69, L2HGDH, CD1C, ZNF562, RPS26P30, SFTPB, UTS2B, THUMPD1, MUC4, MTND2P13, AL360294.1, SPATA31D1, RP11-504P24.3, RP11-481L19.3, CASP10, PXMP4, ZNF583, DNAI4, ZNF506, MLIP, RP4-771M4.2, ZNF567, MTCYBP19, REL, ANKRD26P1,
RP11-294C11.10, DUSP18, MTND5P13, MTND5P33, FAM47E, TUBGCP4, SLC26A9, HRG, MTATP6P3, RP11-147B8.4, EFHC1, TIGIT, MROH3P, PMM2, MTCYBP24, ZNF519, GSTM2, RP11-925D8.3, CTD-2554C21.2, ATP8B5P, AC069542.1, RP11-44K6.5, APOL4, OR7C2, CSF2RA,
MYO1A, MTND5P32, BTK, SPINK1, ZNF568, OFD1P10Y, CELA3A, GPR82, CTD-2311M21.2, RP11-72K17.2, OR9H1, MTND5P30, SDR9C7, CYB5R5, WFDC8, RP4-809F18.1, TPTEP1, AC009299.4, S100A7A, SENP8, ZNF616, TOGARAM2, MTND2P19, MTO1, VTCN1,
SLC2A11, CLNK, SDR42E1, ZNF334, RP11-321E2.2, CYP2G2P, MTND6P25, EPB41L4A, TMEM154, WHAMMP3, MTND6P24, MUC6, COG6, RP11-574M7.1, SCIMP, SSX5, TACR2, LRTOMT, FAM197Y3, ALOX12P2, PCSK5, ZNF670-ZNF695, IGSF10, OR4A14P, ZNF554,
HPSE2, GAB3, FCGR3B, RP11-118E9.1, NFX1, KCNJ6, CDC27P2, ZNF114, ACSS1, MUC17, MYOM3, HTR3C, CDC20B, AC090960.1, MTCO1P45, ZNF19, OR4C4P, IGHV3-41, SEL1L2, TDRD12, RPL39L, RP11-515E23.1, MTCO1P6, TMEM182, STK3,
ZKSCAN3, NLRP8, MTCYBP18, RP11-421K23.1, CTBP2P1, ZNF663P, GYG2P1, ZNF836, TEX9, PLCXD3, MTND3P20, TMPRSS2, AKR1B15, REG4, KYNUP1, ASGR1, GSDMB, AC007875.2, POU2F3, TMEM192, OR2T7, KLKP1, HMGN5, SLC22A2, MPV17L,
CYP8B1, WDR31, SPTLC3, CYP2B6, TESPA1, DNAH3, RP11-79J24.1, ARMC3, CAPN11, CD300E, FCGR1BP, HMGB1P4, MTRFR, SCIN, CFAP61, PNLIP, KIR3DL1, RP11-313I2.10, SLC9A4, VWA3B, RP11-52B19.10, AL023806.1, POU2AF1, MAB21L3, TRIM64B
